Organism: Homo sapiens
Source: Enrichr library BioPlex 2017
Set type: proteins that physically interact with the named protein or belong to its complex
Resource: http://bioplex.hms.harvard.edu/

Genes (17):
ARHGAP22, ARIH1, ARK2N, ATF7, BATF3, CREB5, DPP8, FOS, FOSL2, JUN, JUNB, JUND, MLLT6, PFDN4, PPP2R2D, RAD18, SCGN

Set: ATF2
